Organism: Gallus gallus
Source: Gene Ontology annotations
Aspect: molecular function
Evidence codes: IBA biological aspect of ancestor; IEA electronic annotation; IPI physical interaction

Genes annotated directly (3):
- TBX5 (T-box 5): enables, IPI with PDLIM7, PDLIM7 PMID:16880269
- TCOF1 (treacle ribosome biogenesis factor 1): enables, IBA
- VCL (vinculin): enables, IPI with PXN, PXN PMID:2118142

Genes annotated directly: enables, IEA (32):
GRID2, MAP2K1, NCK1, STK39, SRC, DSP, ATG4B, KRT18, ITPR2, KCNH2, PHF6, VIM, PARK7, KCNQ1, CACNA1G, BRAF, IL6ST, CAV2, CIT, YWHAE, NOS3, CACNA1H, UBTF, PDE4D, CHST4,
A0A8V0YXK2, KRT13, ADCY5, FYN, MYLK, CASP8, DLL1

GO term: scaffold protein binding
Binding to a scaffold protein. Scaffold proteins are crucial regulators of many key signaling pathways. Although not strictly defined in function, they are known to interact and/or bind with multiple members of a signaling pathway, tethering them into complexes.
Identifier: GO:0097110
Parent terms: is a protein binding
